Set: GOBP_REGULATION_OF_CARDIAC_MUSCLE_CONTRACTION_BY_CALCIUM_ION_SIGNALING
Species: Mus musculus
Database: MSigDB 2026.2.Mm, GO biological process
Description: regulation of cardiac muscle contraction by calcium ion signaling
Exact source: GO:0010882

Members (22):
Dmd, Rrad, Atp2a2, Ryr2, Atp1b1, Fkbp1b, Slc9a1, Cacna1c, Tmem38b, Calm3, Calm1, Ank2, Gstm7, Casq2, Tnni3, Gsto1, Calm2, Fkbp1a, Slc8a1, Pln, Hdac4, Tmem38a
